Monocyte, Ovary, Ovarian Cancer
Homo sapiens, CellMarker 2.0

Cell Ontology: CL:0000576
Papers: The lnc-CTSLP8 upregulates CTSL1 as a competitive endogenous RNA and promotes ovarian cancer metastasis. Journal of experimental & clinical cancer research : CR 2021 (PMID 33933142)
Tissue: Ovary
Condition: Ovarian Cancer

Marker genes (1):
- CD14 (CD14 molecule): experiment (PMID 33933142)
